# cleft lip-palate-ectodermal dysplasia syndrome

Organism: Xenopus laevis
Source: Alliance of Genome Resources disease annotations
Evidence codes: IEA electronic annotation

A syndrome characterized by cleft lip, cleft palate, hypodontia, anodontia, microdontia, syndactyly, palmoplantar hyperkeratosis, onychodysplasia, and sparse hair that has material basis in homozygous mutation in the NECTIN1 gene on chromosome 11q23.

Associated genes (2):
- nectin1.L (nectin cell adhesion molecule 1 L homeolog): implicated via orthology, IEA based on NECTIN1 (Hsa)
- nectin1.S (nectin cell adhesion molecule 1 S homeolog): implicated via orthology, IEA based on NECTIN1 (Hsa)

Identifier: DOID:0060773
Synonyms: autosomal recessive ectodermal dysplasia; Bustos Simosa Pinto Cisternas syndrome; cleft lip/palate-syndactyly-pili torti syndrome; CLPED1; Ectodermal dysplasia, cleft lip and palate, mental retardation, and syndactyly; Ectodermal dysplasia Margarita island type
Parent terms: is a autosomal recessive disease; is a orofacial cleft 7; is a intellectual disability; is a syndactyly; is a ectodermal dysplasia; is a syndrome
